thiamine binding
Canis lupus familiaris, Gene Ontology annotations

Binding to thiamine (vitamin B1), a water soluble vitamin present in fresh vegetables and meats, especially liver.

Identifier: GO:0030975
Synonyms: thiamin binding; vitamin B1 binding
Parent terms: is a vitamin binding; is a cation binding; is a alcohol binding; is a heterocyclic compound binding; is a sulfur compound binding
Aspect: molecular function
Evidence codes: IEA electronic annotation

Genes annotated directly (1):
- TPK1 (thiamin pyrophosphokinase 1): enables, IEA
